Organism: Homo sapiens
Source: Harmonizome dataset GeneRIF Biological Term Annotations
Set type: biological term
Association: gene-biological term associations from literature-supported statements describing functions of genes
Measurement: association by literature curation

Genes (303):
ABCB1 ABCC1 ABCG2 ACE ACSM3 ACTN3 ADA ADAM17 ADAMTS13 ADAMTS5 ADD1 ADH1B ADH1C ADH4 ADIPOQ ADM ADRA1A ADRA1B ADRA1D ADRA2A ADRB2 AGT AHSG ALDH1A1 ALOX12
ANGPT1 ANXA1 APC APEX1 APLNR APOE APP AQP1 AR ASIC1 ASIC2 ASIC3 ATG16L1 ATXN2 BCHE BDNF BHLHA15 BIRC5 BRCA1 BRCA2 CACNA1A CALCA CASR CAT CAV1
CCL11 CCL2 CCL24 CCL26 CCNB1 CD247 CD34 CD38 CD70 CD86 CDH1 CDH2 CDKN1A CDKN2A CDKN2D CGA CHIT1 CLOCK CLPTM1L CLU COL18A1 CP CRP CRTC1 CST3
CTNNA1 CTNNB1 CTNNBIP1 CTSS CXCL10 CXCL13 CXCL8 CYP1A1 CYP1A2 CYP1B1 CYP2B6 CYP2C9 CYP2D6 CYP3A5 DDX11 DEFB103B DEL22Q11.2 DIO3 DNM3 DNMT1 DPP4 DRD2 DYSF EBAG9 EDN1
ENHO EPO EPOR ERBB2 ERCC2 ESR1 F13A1 F7 F8 F9 FABP4 FAS FGF1 FGF2 FMR1 FN1 FOXP3 FTO GABRA1 GABRA2 GABRA5 GAS6 GCG GFAP GFER
GH1 GHRL GLA GNB3 GP1BA GP6 GPT H2AX HAMP HBA1 HBA2 HBB HFE HIF1A HMGA2 HMGB1 HMOX1 HNF1A-AS1 HPSE HTR2A HTT ICAM1 IFNA1 IFNG IGF1
IGFBP3 IL10 IL12A IL12B IL17A IL1B IL2 IL2RA IL4 IL6 IL6R IL7R ITGA2B JAK2 KCNJ1 KDM5C KL KLF1 KLF6 KLK3 KLK6 KRAS LCT LDLR LEP
LEPR LGALS1 LMNA LPL LRP5 LRRK2 MAML2 MAPT MBP MC1R MC4R MCAM MDC1 MDM2 MEIS1 MGMT MKI67 MMP2 MMP3 MMP7 MMP8 MSH2 MTHFR MTRR MUC1
MYBPC2 MYBPC3 NAMPT NDP NEDD9 NGF NOS3 NPPB NPY NUDT1 PAPPA PARK7 PARP1 PAWR PCSK9 PDE4D PGF PGR PINK1 PLA2G2A PLA2G4A PLAT POMC PON1 PPARG
PPP1R1B PRKN PROZ PSEN1 PTGS1 PTGS2 PTH1R PTPN11 PTPN21 PTPN5 PTPRS PTX3 RAD51 RARRES2 RASA1 RASSF1 REN RETN RLN2 RNASE3 ROR1 RUNX1 RUNX3 S100B SELE
SERPINA1 SERPINB7 SERPINE1 SERPINF1 SFTPD SHH SLC18A2 SLC22A8 SLC46A2 SLC5A8 SLC6A3 SLC6A4 SLPI SNCA SOD1 SOD2 SOST SST SSTR2 SURF1 TERC TERT TGFB1 THBS1 TLR2
TLR3 TLR4 TLR6 TNF TNFRSF1A TNFRSF1B TNFSF11 TNFSF14 TNNT1 TP53 TP53BP1 TP73 TRB TSPO TYMS UGT1A1 UGT1A9 VCAM1 VCP VDR VEGFA VHL VKORC1 WT1 XBP1
XRCC3 ZAP70 ZFX

Gene list: mean
